Degenerative Polyarthritis
Homo sapiens, Harmonizome dataset DisGeNET Gene-Disease Associations

Link: https://www.disgenet.org/browser/0/1/0/C0029408
Set type: disease
Association: gene-disease associations curated from genetic association studies
Measurement: genetic association by data aggregation from genome-wide association and other genetic association studies

Genes (1638):
A1CF A2M ABAT ABCA1 ABCB6 ABCC11 ABCC8 ABCD2 ABO ACAA2 ACAN ACE ACLY ACO1 ACP3 ACR ACSL4 ACSL6 ACTB ACTN1 ACVR1 ACVRL1 ADA ADA2 ADAM10
ADAM12 ADAM15 ADAM17 ADAM28 ADAM8 ADAMTS1 ADAMTS12 ADAMTS14 ADAMTS15 ADAMTS16 ADAMTS3 ADAMTS4 ADAMTS5 ADAMTS7 ADAMTS9 ADCY4 ADCY6 ADCYAP1 ADGRG2 ADIPOQ ADIPOR1 ADIPOR2 ADM ADRB2 AEBP1
AGBL3 AGER AGO2 AGT AGTR1 AGTR2 AHCY AHR AHSA1 AICDA AIF1 AIMP2 AIP AK4 AKR1C1 AKR1C2 AKT1 AKT2 AKT3 ALCAM ALDH1A2 ALDOA ALOX15 ALOX5 ALOX5AP
ALPL AMOT ANAPC4 ANG ANGPT1 ANGPT2 ANGPT4 ANGPTL2 ANGPTL4 ANK1 ANKH ANP32A ANP32B ANPEP ANXA5 ANXA6 AOC1 AP1S2 APEX2 APLN APLNR APOA1 APOE APOL1 APP
APRT AQP1 AQP9 AR AREG ARG2 ARHGEF2 ARHGEF7 ARMH1 ARSA ASCC1 ASIP ASPA ASPM ASPN ASPRV1 ASPSCR1 ATF3 ATF6 ATG12 ATG5 ATP1A3 ATP6V1B2 ATP7B ATP9B
ATR AURKA AVL9 AXIN1 B2M B3GAT1 B4GALNT3 B4GALT7 BAD BAG6 BATF BAX BBC3 BBLN BBOX1 BCAP29 BCL2 BCL2L1 BCL9 BCS1L BDKRB1 BDKRB2 BDNF BECN1 BEST1
BGLAP BGN BHLHE41 BIRC2 BMAL1 BMI1 BMP2 BMP4 BMP5 BMP6 BMP7 BMPR1A BRD4 BSG BST2 BTNL2 BUD31 C1D C1R C3 C4B C4BPA C5AR1 CA13 CALCA
CALCR CALCRL CALM1 CALM2 CALM3 CALR CAMK2B CAMKMT CANT1 CAPG CARD14 CASC3 CASP1 CASP10 CASP3 CASP7 CASP8 CASP8AP2 CASR CAST CASZ1 CAT CBLIF CBLL2 CBX4
CCK CCL11 CCL13 CCL17 CCL18 CCL2 CCL20 CCL21 CCL22 CCL28 CCL3 CCL3L1 CCL3L3 CCL4 CCL5 CCL7 CCL8 CCN1 CCN2 CCN3 CCN4 CCN5 CCN6 CCNB1 CCND1
CCR10 CCR2 CCR3 CCR4 CCR5 CCR6 CCR7 CD14 CD160 CD163 CD19 CD200 CD207 CD247 CD27 CD274 CD2AP CD34 CD36 CD38 CD40 CD44 CD46 CD47 CD53
CD68 CD82 CD86 CDA CDC42 CDC42EP1 CDH11 CDH2 CDH5 CDK1 CDK15 CDK16 CDK2 CDK9 CDKN1A CDKN2A CDKN2D CDSN CEBPB CEBPD CEMIP CENPE CEP70 CETP CFAP97
CFLAR CH25H CHADL CHAT CHDH CHGA CHI3L1 CHI3L2 CHP1 CHRM3 CHST11 CHST13 CHST4 CHUK CILK1 CILP CILP2 CIRBP CISH CKAP4 CLC CLCN7 CLEC3A CLEC3B CLEC4D
CLEC5A CLEC7A CLIC1 CLIC4 CLOCK CLU CMC1 CMKLR1 CNBP CNGB1 CNMD CNR1 CNR2 CNTRL COG5 COL10A1 COL11A1 COL11A2 COL13A1 COL14A1 COL15A1 COL1A1 COL1A2 COL2A1 COL3A1
COL5A1 COL5A2 COL6A2 COL8A2 COL9A1 COL9A2 COL9A3 COMMD3-BMI1 COMP COMT CORT CPA6 CPAP CPB1 CPB2 CPNE4 CPSF4 CPSF6 CPVL CRADD CRAT CREB1 CREBBP CRH CRHR1
CRHR2 CRISP2 CRK CRLF1 CRP CRTAC1 CRYAB CRYGD CSF1 CSF1R CSF2 CSF3 CSNK1E CSPG4 CSTA CTHRC1 CTNNB1 CTSB CTSD CTSK CTSL CTSS CUX1 CX3CL1 CX3CR1
CXCL1 CXCL10 CXCL12 CXCL13 CXCL16 CXCL2 CXCL5 CXCL6 CXCL8 CXCL9 CXCR1 CXCR2 CXCR3 CXCR4 CXCR5 CXCR6 CYBA CYBB CYP19A1 CYP1B1 CYP2D6 CYP7B1 CYTL1 DAPP1 DBP
DCC DCLK3 DCN DCSTAMP DCTN4 DDIT4 DDR1 DDR2 DDX18 DDX20 DDX3X DECR1 DEFB4A DEFB4B DGCR8 DHX9 DIO2 DIO3 DKK1 DKK2 DKK3 DLG4 DLL1 DLX5 DMD
DMP1 DNER DNMT1 DNMT3A DNMT3B DOT1L DPEP1 DPP4 DPYSL2 DSC3 DSP DUS4L DUSP1 DUSP19 DVL2 DYNC1I1 DYNC1LI1 E2F1 E2F2 EBF3 EBI3 EBNA1BP2 EDIL3 EDN1 EDNRA
EDNRB EEF1A1 EEF2 EFEMP1 EFEMP2 EFNB2 EGF EGFR EGLN1 EGR1 EGR2 EIF2AK2 EIF2AK3 ELANE ELAVL1 ELAVL2 ELF3 ELK1 ELN ENG ENHO ENO1 ENPP1 EPAS1 EPHA3
EPHA4 EPHB2 EPHB4 ERCC1 EREG ERG ERN1 ERVW-1 ESD ESR1 ESR2 ESRRA ESRRB ESRRG ETFA ETS1 ETS2 EXOSC3 EXT1 EXT2 EZH2 EZR F11 F2R F2RL1
F5 F8 F9 FAAH FABP4 FADD FAM20C FAM3A FAM53A FAP FAS FASLG FASN FAT1 FBLIM1 FBN2 FBRS FBXO8 FCGR3A FCGR3B FFAR4 FGF1 FGF13 FGF18 FGF2
FGF21 FGF23 FGF4 FGF5 FGF6 FGF8 FGFR1 FGFR2 FGFR3 FH FHL2 FIS1 FKBP5 FLG FLT1 FLT4 FMOD FN1 FOLH1 FOS FOSB FOXA1 FOXC1 FOXD1 FOXM1
FOXO1 FOXO3 FOXO4 FOXP1 FOXP3 FOXP4 FPR2 FRZB FSCN1 FST FSTL1 FTL FTO FUT1 FUT2 FXYD1 FZD1 FZD10 FZD4 G3BP1 GABARAP GABPA GADD45B GAL3ST1 GANAB
GAPDH GAS6 GATA1 GATA4 GBA1 GC GCG GCK GDE1 GDF15 GDF2 GDF5 GFAP GFER GGCX GGPS1 GGT1 GGTLC1 GGTLC3 GH1 GHR GIP GJA1 GJC1 GLA
GLB1 GLI1 GLIS3 GLO1 GLP1R GLRX GLS GLT8D1 GMDS GNA13 GNAI1 GNAI3 GNAQ GNAS GNL3 GORASP1 GPBAR1 GPC3 GPD1L GPI GPNMB GPR101 GPR151 GPR17 GPR22
GPR39 GPRC6A GPX1 GPX4 GRAP2 GREM1 GRIA1 GRIN2B GRINA GRK5 GRN GRP GSTA4 GSTK1 GSTM1 GSTT1 GTF2H1 GZMA H2BC4 H3-3A H3-3B HABP2 HADHA HAPLN1 HARS1
HARS2 HAS1 HAVCR2 HBP1 HCLS1 HCRT HCRTR1 HDAC1 HDAC11 HDAC2 HDAC3 HDAC4 HDAC6 HDAC7 HDAC8 HDAC9 HECW1 HES1 HES5 HFE HGD HGF HHIP HIBCH HIF1A
HIF3A HK1 HK2 HLA-DPA1 HLA-DPB1 HLA-DRB1 HLA-G HMGA2 HMGB1 HMGB2 HMMR HMOX1 HMX1 HNF4A HNRNPD HNRNPK HOOK1 HOXA1 HOXD13 HOXD9 HP HPGD HPGDS HPN HPRT1
HPSE HS6ST2 HSD11B1 HSH2D HSP90AA1 HSP90B1 HSPA14 HSPA1A HSPA4 HSPA5 HSPD1 HTRA1 HYAL1 HYAL2 ICAM1 ICAM3 ICOS IDH2 IDH3A IDO1 IER3 IFNA1 IFNA13 IFNB1 IFNG
IFNL1 IFNLR1 IGF1 IGF2 IGFBP1 IGFBP3 IGFBP5 IGFBP6 IGFBP7 IHH IKBKB IKBKE IL10 IL11 IL13 IL13RA1 IL13RA2 IL15 IL16 IL17A IL17B IL17F IL18 IL18R1 IL19
IL1A IL1B IL1R1 IL1RN IL2 IL20 IL20RA IL21 IL21R IL22 IL23A IL2RA IL2RB IL2RG IL3 IL32 IL33 IL34 IL36R IL36RN IL37 IL4 IL4R IL5 IL6
IL6R IL6ST IL7 IL7R IL9 IMMT INHBA INPP5D INSRR IPO8 IRAK1 IRF1 IRF4 IRF5 IRF8 IRS1 IRX1 ISOC2 ISYNA1 ITGA2 ITGA4 ITGA6 ITGA8 ITGAM ITGB1
ITGB2 ITGB3 ITIH1 ITM2A JAG1 JAK2 JAM3 JUN JUNB JUND KALRN KAT2B KCNA4 KCNIP3 KCNMA1 KDM2B KDM6A KDM6B KDR KEAP1 KHDRBS1 KHSRP KIF11 KIF20A KIF22
KIF26B KIF2C KIF7 KIFBP KIR3DS1 KIRREL3 KL KLF15 KLF2 KLF4 KLHL42 KLK1 KLRB1 KNG1 KPNA2 KRIT1 KRT13 KRT5 LAG3 LAIR1 LAIR2 LANCL1 LAYN LCN2 LCTL
LDLR LEF1 LEP LEPR LGALS1 LGALS3 LGALS8 LGALS9 LGR4 LGR5 LGR6 LHX2 LIF LIG4 LILRB1 LILRB3 LIMS1 LINC02210-CRHR1 LITAF LMNA LMNB1 LMX1B LNPEP LOC102724197 LOC102724428
LOX LOXL2 LPAR1 LPAR2 LPAR3 LPP LRCH1 LRG1 LRP1 LRP5 LRPAP1 LRPPRC LRRC15 LRRC32 LTB4R LTB4R2 LTBP1 LTBP3 LUM MAD2L1 MAP1LC3B MAP2K1 MAP2K4 MAP2K7 MAP3K11
MAP3K14 MAP3K2 MAP3K3 MAP3K4 MAP3K5 MAP3K7 MAP4K3 MAPK1 MAPK10 MAPK14 MAPK3 MAPK8 MAPKAP1 MAPKAPK2 MAPT MARCHF8 MATN1 MATN3 MAVS MAZ MCAM MCF2L MCF2L2 MCL1 MDM2
MDM4 MECP2 MED12 MEFV MEPE MET METTL3 MFAP1 MFAP4 MFHAS1 MGP MIA MICAL3 MIF MINDY4 MINK1 MIP MLXIP MMP1 MMP10 MMP12 MMP13 MMP14 MMP19 MMP2
MMP25 MMP28 MMP3 MMP7 MMP8 MMP9 MMRN1 MOCOS MOK MOS MPHOSPH9 MPO MPP1 MPST MRC1 MRGPRX1 MRGPRX3 MRGPRX4 MRPL49 MSC MSH2 MSH3 MSH6 MSN MSTN
MSX1 MSX2 MT-CO1 MT-CO2 MT-ND1 MT-ND2 MTDH MTF1 MTHFR MTOR MTRR MUC16 MUL1 MUTYH MVP MYC MYD88 MYDGF MYH13 MYLIP MYOF MYOG NAAA NAF1 NAMPT
NAV3 NCAM1 NCF1 NCOA3 NCOR2 NDUFA13 NDUFS8 NDUFV1 NEDD9 NEK2 NELL1 NFATC1 NFATC2 NFATC4 NFE2L2 NFKB1 NFKBIA NGF NGFR NHS NLRC3 NLRP1 NLRP3 NLRP6 NLRX1
NME2 NME8 NOD1 NOD2 NODAL NOG NOS2 NOTCH1 NOTCH2 NOTCH3 NOTCH4 NOX4 NPAS2 NPPA NQO1 NR1D1 NR1I2 NR2C2 NR3C1 NR4A1 NR4A3 NRP1 NT5E NTN1 NTRK1
NTRK2 NUDT7 NUP62 NUPR1 OAT OCRL OLR1 OMD OPA1 OPCML OPRD1 OPRK1 OPRM1 OPTC ORAI1 OSCAR OSM OXER1 P2RX4 P2RX7 P3H3 P4HA1 P4HA2 P4HB PADI2
PADI4 PADI6 PAEP PAK2 PAM PANK2 PANX3 PAOX PAPSS2 PAQR7 PARP1 PATZ1 PAX5 PAX7 PBK PBXIP1 PCDHGA12 PCNA PCSK1 PCSK6 PDCD1 PDCD5 PDCD6IP PDE1C PDE3A
PDE4A PDGFRA PDHA1 PDIA3 PDK1 PDK2 PDLIM1 PDLIM7 PDPK1 PDPN PDYN PECAM1 PER2 PEX16 PF4 PFKFB3 PGAM1 PGF PGPEP1 PHEX PHF21A PHF23 PHLPP1 PI3 PIEZO1
PIK3CA PIK3CB PIK3CD PIK3CG PIK3R1 PIK3R3 PINK1 PITX1 PIWIL2 PKD2L1 PKM PLA2G1B PLA2G4A PLA2G4F PLAAT4 PLAGL1 PLAU PLAUR PLB1 PLCD1 PLCG1 PLEC PLG PLK1 PLOD2
PLS3 PLXNB1 PNPLA3 POLDIP2 POLG2 POMC PON1 POSTN POT1 POU1F1 POU3F3 PPARA PPARD PPARG PPARGC1A PPARGC1B PPIG PPM1A PPP1R11 PPP1R1A PPP1R2C PPP2CA PPP2R1A PPP3R2 PRDX1
PRDX2 PRDX4 PRDX5 PRELP PRG4 PRKAA1 PRKAA2 PRKAB1 PRKACB PRKACG PRKAR1A PRKAR2B PRKCD PRKCZ PRKD1 PRKN PRMT1 PRNP PRPF3 PRPF31 PRRX1 PRSS55 PRTG PSIP1 PSMB1
PSMB3 PSMD11 PSMD12 PSMD7 PSMG1 PTCH1 PTCRA PTEN PTGDS PTGER2 PTGER3 PTGER4 PTGES PTGS1 PTGS2 PTH PTH1R PTH2R PTHLH PTK2 PTK2B PTN PTPN1 PTPN11 PTPN14
PTPN7 PTPRK PTRH1 PTX3 PYCARD RABEPK RAC1 RACK1 RALBP1 RAN RAPH1 RARA RARB RARRES2 RASGRP2 RBM45 RBM6 RCN3 RECK REG1A RELA REN RENBP RETN RHAG
RHEB RHOA RHOB RHOD RHOH RHOV RICTOR RIGI RIPK1 RIPK2 RIPK4 RLBP1 RMDN1 RMDN2 RMDN3 RNF19A ROBO3 ROM1 ROPN1L ROR2 RORA ROS1 RPE65 RPL29 RPLP0
RPS3 RPS6KA1 RPS6KA3 RPSA RPTOR RRAS RRM2B RSPO2 RUBCNL RUNX1 RUNX2 RYR3 S100A1 S100A10 S100A11 S100A12 S100A4 S100A8 S100A9 S100B SAA1 SAA2 SAAL1 SAR1A SATB2
SCARB2 SCD5 SCG2 SCN3A SCN8A SCN9A SCRN1 SCUBE1 SDC1 SDC4 SDCBP SDHA SEC23A SECISBP2 SELE SELENOS SEMA3A SEMA3C SEMA3D SEMA4A SEMA6A SENP2 SERPINA3 SERPINA4 SERPINB2
SERPINC1 SERPINE1 SERPINE2 SERPINF1 SERPINF2 SESN2 SET SETD2 SFMBT2 SFRP1 SFRP2 SFRP4 SFTPD SGCG SGK1 SGSH SGSM3 SHBG SHH SHMT2 SHOX SHROOM1 SIAE SIGLEC7 SIGMAR1
SIK1 SIK3 SIRT1 SIRT2 SIRT3 SIRT6 SIRT7 SKAP2 SLC12A9 SLC14A1 SLC16A3 SLC16A4 SLC17A5 SLC20A1 SLC20A2 SLC23A2 SLC25A1 SLC25A10 SLC25A12 SLC25A27 SLC25A37 SLC26A2 SLC2A1 SLC35A1 SLC35D4
SLC38A1 SLC39A8 SLC40A1 SLC44A2 SLC52A1 SLC5A7 SLC8A1 SLCO6A1 SLPI SMAD1 SMAD2 SMAD3 SMAD4 SMARCA4 SMCP SMN1 SMN2 SMOX SMUG1 SMURF2 SNRPN SNURF SNX19 SOAT1 SOCS1
SOCS2 SOCS3 SOD1 SOD2 SOD3 SORBS2 SOST SOX11 SOX2 SOX4 SOX5 SOX6 SOX9 SP1 SPAG11A SPAG11B SPAG9 SPARCL1 SPCS1 SPHK1 SPHK2 SPON1 SPP1 SPRY2 SPTBN1
SPZ1 SQSTM1 SREBF1 SREBF2 SRGN SRM SRY SSRP1 ST14 STAT1 STAT3 STC1 STMN1 STMN2 STS SULF1 SULF2 SUMO2 SUMO3 SUPT3H SYBU SYNE3 SYT1 SYVN1 TAC1
TAC4 TACR1 TADA1 TAFAZZIN TARDBP TAS2R13 TAT TBC1D1 TBPL1 TBX1 TBX5 TCF3 TCF4 TCF7L2 TEK TENT5A TERF1 TET1 TFAM TFAP2A TFDP1 TFEB TFF1 TFF2 TFF3
TFPI2 TGFA TGFB1 TGFB1I1 TGFB2 TGFB3 TGFBI TGFBR1 TGFBR2 TGFBR3 TGM2 THBS1 THBS4 THRA THY1 TIA1 TIE1 TIMP1 TIMP2 TIMP3 TIMP4 TIRAP TKTL1 TLK1 TLR1
TLR10 TLR2 TLR3 TLR4 TLR5 TLR7 TLR9 TM2D3 TM7SF2 TMEM60 TMSB4X TNC TNF TNFAIP3 TNFAIP6 TNFRSF11A TNFRSF11B TNFRSF13C TNFRSF17 TNFRSF1A TNFRSF1B TNFRSF6B TNFSF10 TNFSF11 TNFSF13
TNFSF13B TNFSF14 TNFSF15 TNKS TNNC1 TNPO1 TP53 TP63 TPH1 TPI1 TPM1 TPP1 TPSAB1 TRAF1 TRAF2 TRAF3 TRAF6 TRAP TRAP1 TRB TREM1 TREX1 TRH TRIB3 TRIM2
TRIM21 TRIM63 TRIO TRPS1 TRPV1 TRPV4 TRPV5 TRPV6 TSC1 TSKU TSLP TSPO TTN TTR TUFT1 TUG1 TUT7 TWIST1 TXN TXNDC5 TXNRD1 TYROBP TYRP1 UBASH3B UCMA
UCN UCN2 UCN3 UFC1 UFSP2 ULK1 UNC5B UNC5C UQCC1 UQCRFS1 USP14 USP3 UST UVRAG VANGL2 VCAM1 VDAC2 VDR VEGFA VEGFC VIM VIP VIPR2 VPS4B VPS51
VTN VWF WNK1 WNT10B WNT11 WNT16 WNT3 WNT3A WNT4 WNT5A WNT7A WRN WWP2 XBP1 XCL1 XIAP XPR1 XYLT1 YAP1 YME1L1 YWHAB YWHAQ YWHAZ ZACN ZAP70
ZC3H12A ZC4H2 ZFP36 ZFP36L1 ZFYVE9 ZMPSTE24 ZNF143 ZNF185 ZNF410 ZNF423 ZNF469 ZNF687 ZNF780B
